PD230278
Homo sapiens, Probes & Drugs

Targets (9):
- ALDH1A1 (aldehyde dehydrogenase 1 family member A1): biochemical pActivity 4.8
- AMPC: biochemical pActivity 6.25
- LEF: biochemical pActivity 4.8
- LMNA (lamin A/C): biochemical pActivity 5.2
- MAPK1 (mitogen-activated protein kinase 1): biochemical pActivity 4.9
- RORC (RAR related orphan receptor C): biochemical pActivity 4.7
- SCARB1 (scavenger receptor class B member 1): cellular pActivity 4.74
- TP53 (tumor protein p53): biochemical pActivity 4.55
- TSHR (thyroid stimulating hormone receptor): biochemical pActivity 4.9
